# NONHSAG004062

Organism: Homo sapiens
Source: miEAA, NPInter mature

microRNAs (27):
hsa-miR-142-3p hsa-miR-186-3p hsa-miR-199a-5p hsa-miR-199b-5p hsa-miR-302a-3p hsa-miR-302b-3p hsa-miR-302d-3p hsa-miR-3129-5p hsa-miR-320b hsa-miR-320c hsa-miR-320d hsa-miR-339-5p hsa-miR-340-5p hsa-miR-363-5p hsa-miR-371a-3p hsa-miR-374a-3p hsa-miR-374b-3p hsa-miR-374c-5p hsa-miR-410-3p hsa-miR-433-3p hsa-miR-4429 hsa-miR-485-3p hsa-miR-493-5p hsa-miR-495-3p hsa-miR-539-3p
hsa-miR-5590-3p hsa-miR-5688
